Compounds and their targets, Probes & Drugs
Organism: Homo sapiens

PD081929: CTSS (biochemical pActivity 9.3); CTSL (biochemical pActivity 5.72); CTSB (biochemical pActivity 6.16)
PD168979: CTSS (covalent)
PD168980: CTSS (covalent; biochemical pActivity 6.1; cellular pActivity 6.1)
PD168981: CTSS (covalent; biochemical pActivity 6.46; cellular pActivity 6.46)
PD168977: CTSS (covalent; biochemical pActivity 6.54; cellular pActivity 6.54)
PD138697: CTSS (covalent; biochemical pActivity 7.64); CTSK (covalent; biochemical pActivity 7.15); CTSL (covalent)
PD168973: CTSS (covalent; biochemical pActivity 7.83; cellular pActivity 7.83)
PD168971: CTSS (covalent; biochemical pActivity 8.14; cellular pActivity 8.14)
PD168975: CTSS (covalent; biochemical pActivity 9.6; cellular pActivity 9.6)
PD004281: CTSS (inhibitor)
petesicatib: CTSS (inhibitor, antagonist; biochemical pActivity 10.0; drug target); CTSV (inhibitor; biochemical pActivity 6.15)
BI-1915: CTSS (inhibitor; biochemical pActivity 7.77; cellular pActivity 8.55)
PD006586: CTSS (inhibitor; covalent)
PD193987: CTSS (inhibitor; covalent)
PD194232: CTSS (inhibitor; covalent)
PD194535: CTSS (inhibitor; covalent)
PD194851: CTSS (inhibitor; covalent; biochemical pActivity 6.31); CTSL (biochemical pActivity 5.81); CTSK (biochemical pActivity 5.82)
PD193860: CTSS (inhibitor; covalent; biochemical pActivity 6.57)
PD084286: CTSS (inhibitor; covalent; biochemical pActivity 7.92)
PD007255: CTSS (inhibitor; covalent; biochemical pActivity 8.62)
PD082094: CTSS (inhibitor; covalent; biochemical pActivity 8.7)
PD218282: CTSV (biochemical pActivity 5.33); CTSL (biochemical pActivity 5.58)
Citrusinine II: CTSV (inhibitor; biochemical pActivity 5.38); TRPV3 (inhibitor; biochemical pActivity 4.91)
CITIBRASINE: CTSV (inhibitor; biochemical pActivity 6.7)
Cathepsin X-IN-1: CTSZ (biochemical pActivity 5.15)
WAY-297315: CUL4A (biochemical pActivity 4.95)
CL-313377: CUL4A (biochemical pActivity 5.3)
PD148523: CUL4A (biochemical pActivity 6.63)
PD193218: CUT1 (inhibitor; covalent)
PD193222: CUT1 (inhibitor; covalent)
PD194883: CUT1 (inhibitor; covalent)
AZD0233: CX3CR1 (antagonist; biochemical pActivity 7.14)
JMS-17-2: CX3CR1 (antagonist; biochemical pActivity 9.49; cellular pActivity 5.41); ADRB2 (cellular pActivity 5.33); ADRA2A (cellular pActivity 6.79)
DANIRIXIN: CX3CR1 (cellular pActivity 6.1); CXCR2 (modulator, antagonist; biochemical pActivity 7.9; cellular pActivity 8.3; drug target)
SB 332235: CX3CR1 (cellular pActivity 6.41); CXCR2 (biochemical pActivity 7.6; cellular pActivity 7.89)
E6130: CX3CR1 (cellular pActivity 8.4)
N-Methylleucine: CXCL10 (inhibitor)
P-Cinnamoylphenol: CXCL12 (biochemical pActivity 4.82)
LIT-927: CXCL12 (biochemical pActivity 6.11; cellular pActivity 6.57)
NSC-623548: CXCL12 (biochemical pActivity 6.7); HMGB1 (biochemical pActivity 6.05)
